# ciliary neurotrophic factor binding (GO:0070119)

Organism: Homo sapiens
Source: miEAA, GO Annotations indirect mature

microRNAs (91):
hsa-miR-4795-3p, hsa-let-7i-5p, hsa-miR-519d-5p, hsa-miR-1304-3p, hsa-miR-6807-5p, hsa-miR-4695-3p, hsa-miR-619-5p, hsa-miR-4418, hsa-miR-1915-3p, hsa-miR-4500, hsa-miR-5197-5p, hsa-miR-548x-3p, hsa-miR-4738-3p, hsa-miR-548ae-3p, hsa-miR-519e-5p, hsa-miR-215-5p, hsa-miR-335-3p, hsa-miR-510-3p, hsa-miR-4753-3p, hsa-miR-202-3p, hsa-miR-6840-3p, hsa-miR-34a-5p, hsa-miR-548j-3p, hsa-miR-548aq-3p, hsa-miR-4458,
hsa-miR-4793-5p, hsa-miR-5688, hsa-let-7d-5p, hsa-miR-5695, hsa-miR-4678, hsa-miR-548at-3p, hsa-miR-509-5p, hsa-let-7g-5p, hsa-miR-6741-3p, hsa-miR-4638-5p, hsa-miR-6504-3p, hsa-miR-653-5p, hsa-miR-570-3p, hsa-miR-4529-5p, hsa-miR-6790-3p, hsa-miR-7156-3p, hsa-miR-4722-3p, hsa-miR-1277-3p, hsa-miR-125b-5p, hsa-miR-6809-3p, hsa-miR-5680, hsa-miR-2052, hsa-miR-126-5p, hsa-miR-34c-5p, hsa-miR-4438,
hsa-miR-4726-3p, hsa-miR-451a, hsa-miR-3619-3p, hsa-miR-6727-3p, hsa-miR-331-5p, hsa-miR-98-5p, hsa-miR-6764-5p, hsa-miR-495-3p, hsa-let-7b-5p, hsa-miR-221-5p, hsa-miR-192-5p, hsa-miR-630, hsa-miR-23a-3p, hsa-miR-548ah-3p, hsa-miR-6890-3p, hsa-miR-219a-1-3p, hsa-miR-1537-3p, hsa-miR-7151-3p, hsa-miR-6833-3p, hsa-miR-509-3-5p, hsa-miR-1292-3p, hsa-miR-1307-3p, hsa-miR-515-5p, hsa-miR-4284, hsa-let-7a-5p,
hsa-miR-124-3p, hsa-miR-34b-3p, hsa-miR-6821-3p, hsa-let-7e-5p, hsa-let-7c-5p, hsa-miR-548aj-3p, hsa-miR-6509-5p, hsa-miR-548ay-3p, hsa-miR-6747-3p, hsa-let-7f-5p, hsa-miR-4768-5p, hsa-miR-4330, hsa-miR-1184, hsa-let-7c-3p, hsa-miR-5582-3p, hsa-miR-548am-3p
